# GTEx Kidney 20-29 vs 40-49

Organism: Homo sapiens
Source: Enrichr library GTEx Aging Signatures 2021
Set type: genes differentially expressed between older and younger samples
Resource: https://gtexportal.org/

Up-regulated or higher (250):
ADAM7, ZNF804A, GH1, LOC105370401, KCNH6, NPHS2, C4B, CRB2, CFHR4, CLEC12B, MCEMP1, OLR1, SYT14, GALNT5, COMP, PNLIP, FOXE3, C1QA, CLEC1B, CASC9, PM20D1, KRT4, MEGF11, CLRN3, SFTPC,
USP32P2, SLC6A19, CLEC12A, IGFN1, NAT8, FCRL5, GPS2P1, FUT3, ART4, POSTN, FGA, BBOX1, LINC00861, CD52, GRAP2, CYP4A22, IKZF3, LINC02294, MYL2, LINC01748, CCL20, PRSS2, SAA1, DPYS, NPPB,
MROH2A, KRT6B, VSTM2L, TMEM105, NMRK2, LINC02365, FCRL1, HNF4A, CFHR3, LOC107984761, NCR1, LINC00494, LCN2, KLK6, NETO1, AMPD1, LOC729654, SAILR, TRPM8, C2, SNX20, TM4SF5, PAPPA2, MTCO1P53, AKR1B10,
CCL18, HECW1, NPHS1, SAA2, PPIAP39, ICAM3, TBC1D3D, MYH6, KLRD1, LINC02884, PRODH2, CCL19, CXCL13, RPS10P4, AHSP, CYP4F3, KLRC3, SIGLEC10, DOK2, CPN2, FGG, PTPRQ, CDH9, FDCSP, PPDPFL,
PTGDS, CYP4F11, CCL4L2, RNF186, MS4A1, SEMG1, ENPP7, SLC6A18, SLC17A4, LINC02889, CYP4A11, SLC5A12, BMP5, HPR, DCX, AZGP1P1, FLT3, NMRAL2P, CD180, SIGLEC1, TTC24, SLC22A6, CHRM3-AS2, PIP, MTNR1A,
SEZ6L2, HABP2, FCAMR, C3, STMN2, CD79A, MMP23A, GSTA1, HHLA2, TUBAL3, MS4A4E, LOC101928228, FGFBP1, LINC01781, DCSTAMP, ACSM2B, FGB, SLC2A2, KLK1, LINC02535, EFNA2, C6, FLJ16779, MUC7, CD163,
CTRB1, RPL12P7, SLC17A1, REG3G, SIT1, REN, REG1A, CNR1, LINC02499, CREB3L3, PLA2G2D, LINC01443, SIGLEC12, SLC36A2, GZMK, RN7SKP22, SLC13A3, LINC01833, C14orf180, CCKAR, SLC13A1, NYX, TRPC7, LINC01874, CD22,
CCL24, FAM135B, C11orf86, SYT6, CALB2, GMNC, HMX2, VSIG4, LCNL1, CALML3, SLC17A3, AFM, SPRR3, CFHR1, MYH2, SLC10A2, LINC01291, KLK7, UGT1A1, NKAIN4, MMP16, FAM106A, PSG5, CALB1, MARCO,
SLC34A2, MRLN, PRF1, FMO3, SLC5A2, SLC47A2, MUC13, PKD2L1, PSG4, JCHAIN, LOC102724652, RNF186-AS1, FRMD1, CLEC4OP, AGXT2, LTF, GDA, GJB2, CFTR, CCL23, UGT1A9, LINC02516, GSTA2, LCE5A, HPCAL4,
EREG, CELA3A, CTRB2, FABP1, ASB10, PTCHD1, CLPS, ADORA3, G6PC1, TRPV5, XIRP2, C1QL1, LBP, CCL16, CYP4F2, XPNPEP2, ADH6, PRAP1, UGT1A6, FAM30A, SLC22A8, SLC22A7, PRSS1, C1QB, GSDMA

Down-regulated or lower (250):
ABCA4, ADGRF2P, ADGRF4, ADIRF, AKR1C2, ALOX15, ALX4, ANGPT2, BCAS1, BMS1P10, BMS1P7, BNIP3P30, BOLL, BRDT, C10orf55, C11orf16, C16orf90, C1QL4, C3P1, C8orf34-AS1, CALCA, CAPN6, CBLN2, CCDC144A, CCDC187,
CCNP, CCR9, CDH18, CDIPTOSP, CHCT1, CHRNA3, CICP27, CLCA3P, CLDN10-AS1, CLEC4M, CNTN5, CNTNAP4, COL9A1, CPB2, CPSF4L, CREG2, CRHR1, CRHR2, CST9, CT62, CT66, CUX2, CYP1A1, CYP4Z2P, DCD,
DDX4, DDX59-AS1, DEFB124, DHRS2, DNAH11, DOCK7-DT, DRD1, DYNLT5, EN2, ENPP7P12, ERVV-1, ESPNL, FABP5P3, FAM230C, FAM86B2, FBXW10B, FCGR3B, FENDRR, FEV, FGF14-IT1, FKTN-AS1, FNDC8, FUT9, FZD10, FZD10-AS1,
GABRR1, GADL1, GAPDHP49, GATA1, GDF3, GLP2R, GLYATL2, GPR12, GREM2, GRM1, GUSBP3, H1-3, H1-4, H2AC8, H4C2, H4C5, HCP5B, HES7, HMGA2-AS1, HS3ST6, HSD11B1, HSD17B2, HSF2BP, HTR1B, HTR1F,
IFITM5, IGF2-AS, KCNA1, KCNJ5, KCNK2, KDM4E, KIF25, KRT16P6, KRT2, KRTAP5-11, LDLRAD4-AS1, LGALS8-AS1, LINC00113, LINC00184, LINC00189, LINC00303, LINC00311, LINC00365, LINC00504, LINC00858, LINC01085, LINC01102, LINC01108, LINC01257, LINC01342,
LINC01402, LINC01460, LINC01565, LINC01589, LINC01704, LINC01819, LINC01831, LINC01968, LINC02121, LINC02159, LINC02172, LINC02181, LINC02331, LINC02410, LINC02649, LIPC-AS1, LOC100192426, LOC100506444, LOC101059915, LOC101927495, LOC101928438, LOC101928682, LOC105371050, LOC105375519, LOC286178,
LOC338963, LOC392266, LOC643201, LORICRIN, LOXHD1, LRRC77P, LRRTM3, MAGEE2, MAPK8IP1P1, MARK2P5, MELTF, MIR137HG, MLNR, MMP10, MMP26, MYH8, NCKAP5-AS2, NDST1-AS1, NDUFV1-DT, NOTUM, NPIPB15, NTS, OLFM2, ONECUT1, ONECUT2,
OOEP, OR2A20P, OR2A42, OVAAL, PAGE4, PERCC1, PEX5L-AS2, PLA2G2F, PLEKHG4B, PLSCR5, POPDC1-AS1, PRKAR1B-AS2, PRMT8, PROKR1, PROX1-AS1, PRR29-AS1, RAD51AP2, RHO, RN7SL771P, RNU4-2, RPL21P12, RPL23AP66, RPL7P18, RPLP0P2, RPSAP52,
S100P, SCARNA5, SDCBPP1, SIRAL2, SLC14A1, SLC14A2, SLC18A1, SLC30A10, SLC32A1, SLC6A1-AS1, SLC6A15, SLC6A3, SLC7A13, SPATA31C1, SPATA31C2, SPTLC1P1, SRGAP3-AS4, SSTR5-AS1, ST6GALNAC5, ST8SIA2, STX19, SULT2B1, SYT7, TAF12-DT, TAFA3,
TAFA4, TBXT, TEX14, TFAP2C, TFF2, TGM7, TMEM253, TMEM72-AS1, TMPRSS13, TNFSF18, TNPO1-DT, TPTE, TROAP-AS1, TUBB8, UGT2B26P, UICLM, UMODL1, UNC13C, UPK1A, USP32P1, VWA3B, WFDC3, WNT7B, ZIC5, ZNF295-AS1
